# TG(20:4(5Z,8Z,11Z,14Z)/18:0/18:3(9Z,12Z,15Z))[iso6]

Organism: Homo sapiens
Source: Harmonizome dataset HMDB Metabolites of Enzymes
Set type: metabolite
Association: protein-metabolite associations by manual literature curation
Measurement: association by literature curation

Genes (26):
- DGAT1 (diacylglycerol O-acyltransferase 1)
- PLB1 (phospholipase B1)
- PNLIPRP3 (pancreatic lipase related protein 3)
- DGAT2 (diacylglycerol O-acyltransferase 2)
- MOGAT1 (monoacylglycerol O-acyltransferase 1)
- LIPE (lipase E, hormone sensitive type)
- P4HB (prolyl 4-hydroxylase subunit beta)
- MOGAT3 (monoacylglycerol O-acyltransferase 3)
- PNLIP (pancreatic lipase)
- PNLIPRP1 (pancreatic lipase related protein 1)
- LIPF (lipase F, gastric type)
- PNPLA4 (patatin like domain 4, phospholipase and triacylglycerol lipase)
- LPL (lipoprotein lipase)
- PNPLA3 (patatin like domain 3, 1-acylglycerol-3-phosphate O-acyltransferase)
- PNLIPRP2 (pancreatic lipase related protein 2 (gene/pseudogene))
- CES1 (carboxylesterase 1)
- LIPC (lipase C, hepatic type)
- MGLL (monoglyceride lipase)
- CEL (carboxyl ester lipase)
- PNPLA2 (patatin like domain 2, triacylglycerol lipase)
- MOGAT2 (monoacylglycerol O-acyltransferase 2)
- MTTP (microsomal triglyceride transfer protein)
- PLIN4 (perilipin 4)
- GPAT3 (glycerol-3-phosphate acyltransferase 3)
- LIPG (lipase G, endothelial type)
- APOC2 (apolipoprotein C2)

Link: http://www.hmdb.ca/metabolites/HMDB10521
